Organism: Homo sapiens
Source: Rat Genome Database disease ontology annotations
Evidence codes: EXP inferred from experiment; IAGP association of genotype and phenotype

Genes annotated directly (1):
- BCO1 (beta-carotene oxygenase 1): EXP from CTD; IAGP from ClinVar; IAGP from OMIM; 1 more

Disease: Hypercarotenemia and Vitamin A Deficiency, Autosomal Dominant
Identifier: DOID:9001798
Synonyms: BCO1-RELATED CONDITION
Parent terms: is a Vitamin A Deficiency; is a carotenemia
